Organism: Mus musculus
Source: miEAA, miRWalk GO mature

microRNAs (8):
- mmu-let-7b-5p
- mmu-miR-15a-5p
- mmu-miR-19b-3p
- mmu-miR-301b-3p
- mmu-miR-324-3p
- mmu-miR-340-5p
- mmu-miR-7b-5p
- mmu-miR-9-5p

microRNA set: GO0008146 sulfotransferase activity
